# Abnormal Adipose Tissue Physiology MP:0005666

Organism: Mus musculus
Source: Enrichr library MGI Mammalian Phenotype Level 4 2024
Set type: genes associated with a phenotype
Resource: http://www.informatics.jax.org/

Genes (19):
Angptl4 Anxa1 Arhgap5 Azgp1 Cav1 Cebpb Crhr2 Ehd2 Eprs1 Esrra Ffar3 Foxo1 Khdrbs1 Lipe Opn3 Plin2 Ptgs2 Tlr5 Tsc22d3
